Gene list: GZMH
Species: Homo sapiens
Database: Harmonizome dataset Pathway Commons Protein-Protein Interactions
Description: granzyme H (cathepsin G-like 2, protein h-CCPX). The protein encoded by this gene is a member of the granzyme family. Members of this family are highly conserved serine proteases that eliminate transformed cells and virus-infected cells. This protein, which has chymotrypsin-like activity, has a preference for bulky aromatic amino acids at the P1 position and for acidic residues at the P3' and P4' positions. This protein is reported to be constitutively expressed in NK cells and may play a role in the cytotoxic arm of the innate immune response by inducing target cell death and by directly cleaving substrates in pathogen-infected cells. Alternative splicing results in multiple transcript variants that encode different protein isoforms. [provided by RefSeq, Jul 2012] (NCBI Entrez Gene Database, 2999)
Link: http://www.ncbi.nlm.nih.gov/gene/2999
Set type: interacting protein
Association: protein-protein associations from low-throughput or high-throughput protein-protein interaction data
Measurement: association by data aggregation

Genes (6):
- AGT (angiotensinogen)
- IGF1 (insulin like growth factor 1)
- IGF2 (insulin like growth factor 2)
- IGFALS (insulin like growth factor binding protein acid labile subunit)
- IGFBP3 (insulin like growth factor binding protein 3)
- SSB (small RNA binding exonuclease protection factor La)
